# negative regulation of membrane potential

Organism: Homo sapiens
Source: Gene Ontology annotations
Aspect: biological process
Evidence codes: IDA direct assay

Any process that stops, prevents, or reduces the frequency, rate or extent of establishment or extent of a membrane potential, the electric potential existing across any membrane arising from charges in the membrane itself and from the charges present in the media on either side of the membrane.

Genes annotated directly (1):
- BNIP3 (BCL2 interacting protein 3): involved in, IDA PMID:10891486

Further genes annotated to more specific terms (11):
- BAX (BCL2 associated X, apoptosis regulator)
- MIR181B1 (microRNA 181b-1)
- BNIP3L (BCL2 interacting protein 3 like)
- PIP5KL1 (phosphatidylinositol-4-phosphate 5-kinase like 1)
- RNF122 (ring finger protein 122)
- ARL6IP5 (ARF like GTPase 6 interacting protein 5)
- PRELID1 (PRELI domain containing 1)
- MAPT (microtubule associated protein tau)
- SLC25A27 (solute carrier family 25 member 27)
- PMAIP1 (phorbol-12-myristate-13-acetate-induced protein 1)
- ADCY10 (adenylate cyclase 10)

Identifier: GO:0045837
Synonyms: down regulation of membrane potential; down-regulation of membrane potential; downregulation of membrane potential; reduction of membrane potential
Parent terms: is a regulation of membrane potential
Child terms with annotated genes: negative regulation of mitochondrial membrane potential (12)
